# tamoxifen pharmacokinetics pathway

Organism: Homo sapiens
Source: Rat Genome Database Pathway Ontology annotations
Evidence codes: EXP inferred from experiment; IDA direct assay; TAS traceable author statement

The pathway of processing - absorption, distribution, metabolism or elimination - of tamoxifen - a SERM anti-estrogen drug. Genetic variations can result in changes in the availability of the drug. For instance, variation in CYP2D6, an important enzyme for the production of a primary drug metabolite, impacts on the available concentration of the drug.

Genes annotated directly (23):
- ABCB1 (ATP binding cassette subfamily B member 1): IDA PMID:21148080
- CYP1A1 (cytochrome P450 family 1 subfamily A member 1): IDA PMID:12971802
- CYP1A2 (cytochrome P450 family 1 subfamily A member 2): IDA PMID:12971802
- CYP2B6 (cytochrome P450 family 2 subfamily B member 6): EXP from SMPDB; IDA PMID:12971802
- CYP2C19 (cytochrome P450 family 2 subfamily C member 19): IDA PMID:12971802
- CYP2C8 (cytochrome P450 family 2 subfamily C member 8): IDA PMID:12971802
- CYP2C9 (cytochrome P450 family 2 subfamily C member 9): IDA PMID:12971802
- CYP2D6 (cytochrome P450 family 2 subfamily D member 6 (gene/pseudogene)): EXP from SMPDB; IDA PMID:12971802
- CYP3A4 (cytochrome P450 family 3 subfamily A member 4): EXP from SMPDB; IDA PMID:12971802
- CYP3A5 (cytochrome P450 family 3 subfamily A member 5): EXP from SMPDB; IDA PMID:12971802
- ESR1 (estrogen receptor 1): EXP from SMPDB
- FMO1 (flavin containing dimethylaniline monoxygenase 1): EXP from SMPDB
- FMO3 (flavin containing dimethylaniline monoxygenase 3): EXP from SMPDB
- SULT1A1 (sulfotransferase family 1A member 1): EXP from SMPDB; TAS PMID:19250197
- SULT2A1 (sulfotransferase family 2A member 1): IDA PMID:16099924; TAS PMID:19250197
- UGT1A1 (UDP glucuronosyltransferase family 1 member A1): TAS PMID:19250197
- UGT1A10 (UDP glucuronosyltransferase family 1 member A10): EXP from SMPDB; TAS PMID:19250197
- UGT1A3 (UDP glucuronosyltransferase family 1 member A3): TAS PMID:19250197
- UGT1A4 (UDP glucuronosyltransferase family 1 member A4): EXP from SMPDB; TAS PMID:19250197
- UGT1A7 (UDP glucuronosyltransferase family 1 member A7): TAS PMID:19250197
- UGT1A8 (UDP glucuronosyltransferase family 1 member A8): TAS PMID:19250197
- UGT1A9 (UDP glucuronosyltransferase family 1 member A9): TAS PMID:19250197
- UGT2B7 (UDP glucuronosyltransferase family 2 member B7): TAS PMID:19250197

Identifier: PW:0000838
Parent terms: is a tamoxifen drug pathway
